Set: fhl2
Species: Homo sapiens
Database: Harmonizome dataset GeneRIF Biological Term Annotations
Description: four and a half LIM domains 2. This gene encodes a member of the four-and-a-half-LIM-only protein family. Family members contain two highly conserved, tandemly arranged, zinc finger domains with four highly conserved cysteines binding a zinc atom in each zinc finger. This protein is thought to have a role in the assembly of extracellular membranes. Also, this gene is down-regulated during transformation of normal myoblasts to rhabdomyosarcoma cells and the encoded protein may function as a link between presenilin-2 and an intracellular signaling pathway. Multiple alternatively spliced variants, encoding the same protein, have been identified. [provided by RefSeq, Aug 2011] (NCBI Entrez Gene Database, 2274)
Set type: biological term
Association: gene-biological term associations from literature-supported statements describing functions of genes
Measurement: association by literature curation

Genes (34):
- ID2 (inhibitor of DNA binding 2)
- IL1B (interleukin 1 beta)
- ID3 (inhibitor of DNA binding 3)
- TP53 (tumor protein p53)
- PTK2 (protein tyrosine kinase 2)
- FHL3 (four and a half LIM domains 3)
- BRCA1 (BRCA1 DNA repair associated)
- AR (androgen receptor)
- FHL2 (four and a half LIM domains 2)
- CD5 (CD5 molecule)
- NR1H3 (nuclear receptor subfamily 1 group H member 3)
- IGFBP5 (insulin like growth factor binding protein 5)
- SRF (serum response factor)
- CTNNB1 (catenin beta 1)
- ITGB1 (integrin subunit beta 1)
- TTN (titin)
- NR4A1 (nuclear receptor subfamily 4 group A member 1)
- ITGA7 (integrin subunit alpha 7)
- HIPK2 (homeodomain interacting protein kinase 2)
- CITED4 (Cbp/p300 interacting transactivator with ED-rich tail 4)
- ADAM9 (ADAM metallopeptidase domain 9)
- RNF111 (ring finger protein 111)
- E4F1 (E4F transcription factor 1)
- SIRT1 (sirtuin 1)
- PELP1 (proline, glutamate and leucine rich protein 1)
- TGFB1 (transforming growth factor beta 1)
- SMAD4 (SMAD family member 4)
- VEGFA (vascular endothelial growth factor A)
- FOXO1 (forkhead box O1)
- TCF3 (transcription factor 3)
- CDKN1A (cyclin dependent kinase inhibitor 1A)
- CCL19 (C-C motif chemokine ligand 19)
- KCNH2 (potassium voltage-gated channel subfamily H member 2)
- AHR (aryl hydrocarbon receptor)
